PMC2642659__F2
Homo sapiens, Harmonizome dataset PFOCR Pathway Figure Associations 2023

Visualization of molecular interaction and reaction networks in the KEGG database (Pathway Figure Optical Character Recognition, )

Study: PMC2642659
Link: https://pfocr.wikipathways.org/figures/PMC2642659__F2.html
Set type: pathway

Genes (28):
APC CDC42 CER1 CUL1 DAAM1 ERBB2 FER FGFR1 FYN GIP IGF1R INSR IQGAP1 LMO7 LRP5 LRP6 MET NLK PROC RBX1 ROCK2 SIAH1 SKP1 SMAD3 SMAD4
SRC WIF1 WNT11
